Organism: Canis lupus familiaris
Source: Gene Ontology annotations
Aspect: biological process
Evidence codes: IEA electronic annotation

Genes annotated directly (2):
- EDNRA (endothelin receptor type A): involved in, IEA
- NOTCH1 (notch receptor 1): involved in, IEA

Further genes annotated to more specific terms (4):
HAND2, TBX5, HAND1, MESP1

GO term: cardiac chamber formation
The developmental process pertaining to the initial formation of a cardiac chamber from unspecified parts. A cardiac chamber is an enclosed cavity within the heart.
Identifier: GO:0003207
Synonyms: heart chamber formation
Parent terms: is a anatomical structure formation involved in morphogenesis; part of cardiac chamber morphogenesis
Child terms with annotated genes: cardiac atrium formation (1); cardiac ventricle formation (4)
